Organism: Homo sapiens
Source: Harmonizome dataset GO Biological Process Annotations 2023
Set type: biological process
Association: gene-biological process associations from curated gene annotations
Measurement: association by literature curation

Genes (7):
- IMPA1 (inositol monophosphatase 1)
- IMPA2 (inositol monophosphatase 2)
- ISYNA1 (inositol-3-phosphate synthase 1)
- MIOX (myo-inositol oxygenase)
- PPIP5K1 (diphosphoinositol pentakisphosphate kinase 1)
- PPIP5K2 (diphosphoinositol pentakisphosphate kinase 2)
- SLC5A3 (solute carrier family 5 member 3)

Set: inositol metabolic process
The chemical reactions and pathways involving inositol, 1,2,3,4,5,6-cyclohexanehexol, a growth factor for animals and microorganisms. (Gene Ontology, GO_0006020)
Link: http://amigo.geneontology.org/amigo/term/GO_0006020
